Organism: Drosophila melanogaster
Source: Alliance of Genome Resources disease annotations
Evidence codes: IEA electronic annotation

Associated genes (1):
- Ca-beta (Ca2+-channel-protein-beta-subunit): implicated via orthology, IEA based on CACNB2 (Hsa)

Disease: Brugada syndrome 4
A Brugada syndrome that has material basis in heterozygous mutation in the gene encoding the beta-2 subunit of the voltage-dependent L-type calcium channel (CACNB2) on chromosome 10p12.
Identifier: DOID:0110221
Synonyms: BRGDA4; CACNB2-RELATED CONDITION
Parent terms: is a Brugada syndrome
